Gene list: crhr2
Organism: Homo sapiens
Source: Harmonizome dataset GeneRIF Biological Term Annotations
Set type: biological term
Association: gene-biological term associations from literature-supported statements describing functions of genes
Measurement: association by literature curation
corticotropin releasing hormone receptor 2. The protein encoded by this gene belongs to the G-protein coupled receptor 2 family, and the subfamily of corticotropin releasing hormone receptor. This receptor shows high affinity for corticotropin releasing hormone (CRH), and also binds CRH-related peptides such as urocortin. CRH is synthesized in the hypothalamus, and plays an important role in coordinating the endocrine, autonomic, and behavioral responses to stress and immune challenge. Studies in mice suggest that this receptor maybe involved in mediating cardiovascular homeostasis. Alternatively spliced transcript variants encoding different isoforms have been described for this gene.[provided by RefSeq, Jan 2011] (NCBI Entrez Gene Database, 1395)

Genes (10):
CDH5 CRH CRHBP CRHR1 CRHR2 CTNNB1 HPGD UCN UCN2 UCN3
